# microtubule

Organism: Aspergillus nidulans FGSC A4
Source: Gene Ontology annotations
Aspect: cellular component
Evidence codes: IBA biological aspect of ancestor; IEA electronic annotation

Any of the long, generally straight, hollow tubes of internal diameter 12-15 nm and external diameter 24 nm found in a wide variety of eukaryotic cells; each consists (usually) of 13 protofilaments of polymeric tubulin, staggered in such a manner that the tubulin monomers are arranged in a helical pattern on the microtubular surface, and with the alpha/beta axes of the tubulin subunits parallel to the long axis of the tubule; exist in equilibrium with pool of tubulin monomers and can be rapidly assembled or disassembled in response to physiological stimuli; concerned with force generation, e.g. in the spindle.

Genes annotated directly (1):
- mipA: located in, IEA

Genes annotated directly: is active in, IBA (16):
ANIA_03124, uncB, ANIA_05327, ANIA_06875, ANIA_10691, ANIA_01309, ANIA_01093, ANIA_05343, uncA, ANIA_03721, ANIA_01322, ANIA_01912, klpA, ANIA_08874, kipA, ANIA_08023

Genes annotated directly: is active in, IBA | located in, IEA (6):
ANIA_05082 ANIA_10627 benA tubA tubB tubC

Further genes annotated to more specific terms (19):
ANIA_06187, ANIA_05116, ANIA_04612, ANIA_03710, ANIA_10225, ANIA_02511, alpA, ANIA_09435, ANIA_02768, nudA, kipB, nimA, ANIA_02686, eb1, stu1, nudG, bimC, ANIA_05815, ANIA_02759

Identifier: GO:0005874
Synonyms: microtubuli; microtubulus
Parent terms: is a polymeric cytoskeletal fiber; part of microtubule cytoskeleton
Child terms with annotated genes: spindle microtubule (16); nuclear microtubule (1); cytoplasmic microtubule (11); microtubule end (4)
